Gene list: Familial prostate cancer
Species: Homo sapiens
Database: Enrichr library Rare Diseases AutoRIF Gene Lists
Set type: genes associated with a disease
Resource: https://amp.pharm.mssm.edu/geneshot/

Genes (100):
SNAI1 BCR FH VDR BAX GPI AKT1 CEACAM5 NKX3-1 ETV1 ERBB3 CXCL12 EZH2 HIF1A SNAI2 RHO CYP17A1 TP53 AFP HOXB13 PTK2 BIRC5 MSC PSCA RNASEL
CDKN2A BID REN RHOA MYC ERBB4 CASP3 CFP FAS SP1 PIP ELAC2 TNF AREG BCL2 CASP8 CCNB1 IGFBP3 EGFR MSH2 EGF IGF1R E2F1 XIAP FOS
SHBG KLK2 ERG RAC1 KIT GSTP1 TYR CSK ATM MKI67 AKR1C3 C3 MMP9 TMPRSS2 BCL2L1 TGFB1 KLK4 BAD CYP3A4 MSR1 CD44 EPCAM KLK3 HK2 CA2
APC SRC TNFSF10 BRCA2 ERBB2 LYN CXCR4 CHEK2 PTEN MTOR CDKN1A ETV4 RASSF1 ZEB1 BRCA1 PCNA CDKN1B CDC42 NODAL FOXA1 STAT3 PTGS2 SRD5A2 KY MLH1
